Organism: Homo sapiens
Source: miEAA, NPInter mature

microRNAs (11):
- hsa-miR-211-5p
- hsa-miR-4289
- hsa-miR-3074-3p
- hsa-miR-1264
- hsa-miR-223-3p
- hsa-miR-513a-3p
- hsa-miR-204-5p
- hsa-miR-1297
- hsa-miR-3175
- hsa-miR-26a-2-3p
- hsa-miR-26b-3p

microRNA set: MTTP
